# ML-209

Organism: Homo sapiens
Source: Probes & Drugs

Targets (6):
- ESRRA (estrogen related receptor alpha): cellular pActivity 4.85
- NR1H3 (nuclear receptor subfamily 1 group H member 3): cellular pActivity 5.0
- RORB (RAR related orphan receptor B): cellular pActivity 5.89
- RORC (RAR related orphan receptor C): biochemical pActivity 6.76; cellular pActivity 6.52
- THRA (thyroid hormone receptor alpha): cellular pActivity 5.35
- THRB (thyroid hormone receptor beta): cellular pActivity 4.89
